GO term: actin filament network formation
Species: Bos taurus
Database: Gene Ontology annotations
Description: The assembly of a network of actin filaments; actin filaments on different axes and with differing orientations are crosslinked together to form a mesh of filaments.
Identifier: GO:0051639
Synonyms: actin gel biosynthesis; actin gel formation
Parent terms: is a actin filament organization
Aspect: biological process
Evidence codes: IBA biological aspect of ancestor; IEA electronic annotation

Genes annotated directly (5):
- PLS1 (plastin 1): involved in, IBA
- BLOC1S6 (biogenesis of lysosomal organelles complex 1 subunit 6): involved in, IEA
- ILK (integrin linked kinase): involved in, IEA
- COBL (cordon-bleu WH2 repeat protein): involved in, IBA; IEA
- PLS3 (plastin 3): involved in, IBA
